ATPase complex
Caenorhabditis elegans, Gene Ontology annotations

A protein complex which is capable of ATPase activity.

Identifier: GO:1904949
Parent terms: is a catalytic complex
Child terms with annotated genes: proton-transporting V-type ATPase complex (22); SWI/SNF superfamily-type complex (36)
Aspect: cellular component
Evidence codes: IBA biological aspect of ancestor

Genes annotated directly (1):
- ubxn-2 (SEP domain-containing protein;UBX domain-containing protein;UBX domain-containing protein 2): part of, IBA

Further genes annotated to more specific terms (58):
- arp-6 (Actin-like protein C08B11.6)
- athp-2 (Bromodomain adjacent to zinc finger domain protein 1A)
- baz-2 (Bromodomain adjacent to zinc finger domain protein 2)
- C46G7.1 (Ribonuclease kappa)
- chd-3 (Chromodomain-helicase-DNA-binding protein 3 homolog)
- dcp-66 (Transcription factor dcp-66)
- egl-27 (Egg-laying defective protein 27;GATA-type domain-containing protein)
- ekl-4 (DNA methyltransferase 1-associated protein 1)
- F02E9.1 (Vacuolar ATPase assembly protein VMA22)
- F49C12.12 (DUF1648 domain-containing protein;Ribonuclease kappa)
- ham-3 (SWI/SNF chromatin-remodeling accessory subunit 1)
- hda-1 (Histone deacetylase 1)
- hda-2 (Putative histone deacetylase 2)
- hda-3 (Histone deacetylase)
- let-418 (Protein let-418)
- let-526 (ARID domain-containing protein)
- lin-40 (DIOX_N domain-containing protein;ELM2 domain-containing protein)
- lin-53 (putative histone-binding protein lin-53)
- mcrs-1 (FHA domain-containing protein)
- nurf-1 (Bromo domain-containing protein;Bromodomain-containing protein;DDT domain-containing protein;Nucleosome-remodeling factor subunit NURF301;Nucleosome-remodeling factor subunit NURF301-like)
- pbrm-1 (Bromo domain-containing protein;HMG box domain-containing protein)
- phf-10 (PHD finger protein 10;PHD-type domain-containing protein)
- pole-3 (DNA polymerase epsilon subunit 3)
- rad-54.L2 (Helicase ARIP4;Helicase ATP-binding domain-containing protein)
- rba-1 (putative histone-binding protein rba-1)
- ruvb-1 (RuvB-like 1)
- ruvb-2 (RuvB-like 2)
- snfc-5 (SWI/SNF Subunit INI1 DNA binding domain-containing protein)
- spe-5 (V-type proton ATPase subunit B 2)
- ssl-1 (Helicase ssl-1)
- swsn-1 (SANT domain-containing protein;SWI/SNF complex subunit SMARCC2;SWIRM-assoc_1 domain-containing protein)
- swsn-2.2 (SWI/SNF chromatin-remodeling accessory subunit 2)
- swsn-3 (HMG box domain-containing protein)
- swsn-4 (SWI/SNF chromatin remodeling complex core catalytic subunit swsn-4)
- swsn-6 (Actin-related protein 4)
- swsn-7 (ARID domain-containing protein;SWI/SNF chromatin remodeling complex subunit swsn-7)
- swsn-9 (Bromo domain-containing protein)
- unc-32 (V-type proton ATPase 116 kDa subunit a 1)
- vha-1 (V-type proton ATPase 16 kDa proteolipid subunit c 1)
- vha-10 (putative V-type proton ATPase subunit G)
- vha-11 (V-type proton ATPase subunit C)
- vha-12 (V-type proton ATPase subunit B 1)
- vha-13 (V-type proton ATPase catalytic subunit A)
- vha-14 (V-type proton ATPase subunit D)
- vha-15 (putative V-type proton ATPase subunit H 2)
- vha-16 (V-type proton ATPase subunit)
- vha-17 (V-type proton ATPase subunit e)
- vha-18 (putative V-type proton ATPase subunit H 1)
- vha-19 (V-type proton ATPase subunit S1)
- vha-2 (V-type proton ATPase 16 kDa proteolipid subunit c 3)
- vha-5 (V-type proton ATPase 116 kDa subunit a 2)
- vha-6 (V-type proton ATPase 116 kDa subunit a 3)
- vha-7 (V-type proton ATPase 116 kDa subunit a 4)
- vha-8 (V-type proton ATPase subunit E)
- vha-9 (putative V-type proton ATPase subunit F)
- vps-72 (Vacuolar protein sorting-associated protein 72 homolog)
- Y43F8C.6 (Chromatin complexes subunit BAP18;SANT domain-containing protein)
- zhit-1 (HIT-type domain-containing protein)
